Organism: Homo sapiens
Source: Orphanet rare diseases and associated genes

Associated genes (1):
- DARS2 (aspartyl-tRNA synthetase 2, mitochondrial): disease-causing germline mutation(s), PMID:17384640

Disease: Leukoencephalopathy with brain stem and spinal cord involvement-high lactate syndrome
This disease is characterised by progressive cerebellar ataxia with pyramidal and spinal cord dysfunction, associated with distinctive MRI anomalies and increased lactate in the abnormal white matter.
Identifier: ORPHA:137898
Parent terms: is a Mitochondrial disorder due to a defect in mitochondrial protein synthesis; is a Leukodystrophy; is a Neurometabolic disease; is a Rare syndromic intellectual disability without multiple congenital anomalies/dysmorphic syndrome
